Organism: Homo sapiens
Source: GenCC gene-disease validity submissions

Genes (1):
- ALOX12B (arachidonate 12-lipoxygenase, 12R type): strong (autosomal recessive, Genomics England PanelApp); strong (autosomal recessive, Labcorp Genetics (formerly Invitae)) PMID:1274782 PMID:16116617; definitive (autosomal recessive, G2P) PMID:11773004 PMID:17139268; strong (autosomal recessive, PanelApp Australia) PMID:11773004 PMID:16116617

Disease: autosomal recessive congenital ichthyosis 2
Identifier: MONDO:0009439
